Organism: Arabidopsis thaliana
Source: Gene Ontology annotations
Aspect: cellular component
Evidence codes: IBA biological aspect of ancestor; IEA electronic annotation

Genes annotated directly (3):
- AT2G39440: part of, IEA
- AT2G25100: part of, IBA
- AT4G20325: part of, IEA; IBA

GO term: ribonuclease H2 complex
A protein complex that possesses ribonuclease H activity, in which the catalytic subunit is a member of the RNase H2 (or HII) class. For example, in Saccharomyces the complex contains Rnh201p, Rnh202p and Rnh203p.
Identifier: GO:0032299
Synonyms: RNase H2 complex
Parent terms: is a intracellular protein-containing complex; is a catalytic complex
